# severe acute respiratory syndrome

Organism: Xenopus laevis
Source: Alliance of Genome Resources disease annotations
Evidence codes: IEA electronic annotation

A Coronavirus infectious disease that results in infection located in respiratory tract, has material basis in Severe acute respiratory syndrome coronavirus (SARS-CoV or SARS-CoV-1), a subtype of Betacoronavirus pandemicum, which is transmitted by droplet spread of respiratory secretions, transmitted by ingestion of contaminated food, or transmitted by fomites. The infection has symptom fever, has symptom headache, has symptom body aches, has symptom dry cough, and has symptom hypoxia.

Associated genes (73):
- tlr2.S (toll like receptor 2 S homeolog): marker via orthology, IEA based on TLR2 (Hsa)
- ccl5.S (chemokine (C-C motif) ligand 5 S homeolog): marker via orthology, IEA based on CCL5 (Hsa) | implicated via orthology, IEA based on CCL5 (Hsa)
- gh1.S (growth hormone 1 S homeolog): marker via orthology, IEA based on GH1 (Hsa)
- gh1.L (growth hormone 1 L homeolog): marker via orthology, IEA based on GH1 (Hsa)
- rab31.S (RAB31, member RAS oncogene family S homeolog): marker via orthology, IEA based on RAB31 (Hsa)
- prl.2.L (prolactin, gene 2 L homeolog): marker via orthology, IEA based on PRL (Hsa)
- fgf7.S (fibroblast growth factor 7 S homeolog): marker via orthology, IEA based on FGF7 (Hsa)
- prl.2.S (prolactin, gene 2 S homeolog): marker via orthology, IEA based on PRL (Hsa)
- clec4m.L (C-type lectin domain family 4 member M L homeolog): implicated via orthology, IEA based on CLEC4M (Hsa)
- prl.L (prolactin, gene 1 L homeolog): marker via orthology, IEA based on PRL (Hsa)
- pecam1.L (platelet and endothelial cell adhesion molecule 1 L homeolog): marker via orthology, IEA based on PECAM1 (Hsa)
- fshb.S (follicle stimulating hormone subunit beta S homeolog): marker via orthology, IEA based on FSHB (Hsa)
- cxcl10.L (C-X-C motif chemokine ligand 10 L homeolog): marker via orthology, IEA based on CXCL10 (Hsa)
- tgfb1.S (transforming growth factor beta 1 S homeolog): marker via orthology, IEA based on TGFB1 (Hsa)
- bpi.4.L (bactericidal permeability increasing protein, gene 4 L homeolog): marker via orthology, IEA based on BPI (Hsa)
- ifng.S (interferon gamma S homeolog): marker via orthology, IEA based on IFNG (Hsa) | implicated via orthology, IEA based on IFNG (Hsa)
- casp3.2.L (caspase 3, gene 2 L homeolog): marker via orthology, IEA based on CASP3 (Hsa)
- igf1.S (insulin like growth factor 1 S homeolog): marker via orthology, IEA based on IGF1 (Hsa)
- casp3.2.S (caspase 3, gene 2 S homeolog): marker via orthology, IEA based on CASP3 (Hsa)
- clcf1.L (cardiotrophin- ike cytokine factor 1 L homeolog): marker via orthology, IEA based on CLCF1 (Hsa)
- tgfb1.L (transforming growth factor beta 1 L homeolog): marker via orthology, IEA based on TGFB1 (Hsa)
- tshb.L (thyroid stimulating hormone beta L homeolog): marker via orthology, IEA based on TSHB (Hsa)
- il10.S (interleukin 10 S homeolog): marker via orthology, IEA based on IL10 (Hsa)
- rab31.L: marker via orthology, IEA based on RAB31 (Hsa)
- casp3.L (caspase 3, gene 1 L homeolog): marker via orthology, IEA based on CASP3 (Hsa)
- plat.L (plasminogen activator, tissue L homeolog): marker via orthology, IEA based on PLAT (Hsa)
- igf1.L (insulin like growth factor 1 L homeolog): marker via orthology, IEA based on IGF1 (Hsa)
- il1r1.S (interleukin 1 receptor type 1 gene 1 S homeolog): marker via orthology, IEA based on IL1R1 (Hsa)
- il10.L (interleukin 10 L homeolog): marker via orthology, IEA based on IL10 (Hsa)
- abo.2.L (ABO, alpha 1-3-N-acetylgalactosaminyltransferase and alpha 1-3-galactosyltransferase gene 2 L homeolog): implicated via orthology, IEA based on ABO (Hsa)
- pecam1.S (platelet and endothelial cell adhesion molecule 1 S homeolog): marker via orthology, IEA based on PECAM1 (Hsa)
- tshb.S (thyroid stimulating hormone beta S homeolog): marker via orthology, IEA based on TSHB (Hsa)
- msr1.S (macrophage scavenger receptor 1 S homeolog): marker via orthology, IEA based on MSR1 (Hsa)
- cxcl10.S (C-X-C motif chemokine ligand 10 S homeolog): marker via orthology, IEA based on CXCL10 (Hsa)
- fshb.L (follicle stimulating hormone subunit beta L homeolog): marker via orthology, IEA based on FSHB (Hsa)
- cxcl9.S (C-X-C motif chemokine ligand 9 S homeolog): marker via orthology, IEA based on CXCL9 (Hsa)
- c5ar1.S (complement C5a receptor 1 S homeolog): marker via orthology, IEA based on C5AR1 (Hsa)
- clcf1.S (cardiotrophin like cytokine factor 1 S homeolog): marker via orthology, IEA based on CLCF1 (Hsa)
- cd9.S (CD9 protein S homeolog): marker via orthology, IEA based on CD9 (Hsa)
- lhb.L (luteinizing hormone subunit beta L homeolog): marker via orthology, IEA based on LHB (Hsa)
- tnf.S (tumor necrosis factor S homeolog): marker via orthology, IEA based on TNF (Hsa)
- pomc.L (proopiomelanocortin L homeolog): marker via orthology, IEA based on POMC (Hsa)
- cd3e.L (CD3e molecule L homeolog): marker via orthology, IEA based on CD3E (Hsa)
- tlr2.L (toll like receptor 2 L homeolog): marker via orthology, IEA based on TLR2 (Hsa)
- ace2.S (angiotensin converting enzyme 2 S homeolog): implicated via orthology, IEA based on ACE2 (Hsa)
- abo.4.L (ABO, alpha 1-3-N-acetylgalactosaminyltransferase and alpha 1-3-galactosyltransferase gene 4 L homeolog): implicated via orthology, IEA based on ABO (Hsa)
- cxcl8a.L (C-X-C motif chemokine ligand 8a gene 1 L homeolog): marker via orthology, IEA based on CXCL8 (Hsa)
- nfil3.S (nuclear factor, interleukin 3 regulated S homeolog): marker via orthology, IEA based on NFIL3 (Hsa)
- casp9.S (caspase 9 S homeolog): marker via orthology, IEA based on CASP9 (Hsa)
- itga2b.2.L (integrin, alpha 2b (platelet glycoprotein IIb of IIb/IIIa complex, antigen CD41), gene 2 L homeolog): marker via orthology, IEA based on ITGA2B (Hsa)
- prl.S (prolactin, gene 1 S homeolog): marker via orthology, IEA based on PRL (Hsa)
- ccl5.L (chemokine (C-C motif) ligand 5 L homeolog): implicated via orthology, IEA based on CCL5 (Hsa) | marker via orthology, IEA based on CCL5 (Hsa)
- abop.L: implicated via orthology, IEA based on ABO (Hsa)
- ceacam8.L (carcinoembryonic antigen-related cell adhesion molecule 8 L homeolog): marker via orthology, IEA based on CEACAM8 (Hsa)
- fgf7.L (fibroblast growth factor 7 L homeolog): marker via orthology, IEA based on FGF7 (Hsa)
- nfil3.L (nuclear factor, interleukin 3 regulated L homeolog): marker via orthology, IEA based on NFIL3 (Hsa)
- anpep.L (alanyl aminopeptidase, membrane L homeolog): marker via orthology, IEA based on ANPEP (Hsa)
- cxcl8a.S (C-X-C motif chemokine ligand 8a gene 1 S homeolog): marker via orthology, IEA based on CXCL8 (Hsa)
- anpep.S (alanyl aminopeptidase, membrane S homeolog): marker via orthology, IEA based on ANPEP (Hsa)
- pomc.S (proopiomelanocortin S homeolog): marker via orthology, IEA based on POMC (Hsa)
- msr1.L (macrophage scavenger receptor 1 L homeolog): marker via orthology, IEA based on MSR1 (Hsa)
- itga2b.S (integrin subunit alpha 2b S homeolog): marker via orthology, IEA based on ITGA2B (Hsa)
- il18.S (interleukin 18 gene 1 S homeolog): marker via orthology, IEA based on IL18 (Hsa)
- il6.S (interleukin 6 S homeolog): marker via orthology, IEA based on IL6 (Hsa)
- c5ar1.L (complement C5a receptor 1 L homeolog): marker via orthology, IEA based on C5AR1 (Hsa)
- il6.L (interleukin 6 L homeolog): marker via orthology, IEA based on IL6 (Hsa)
- cd3e.S (CD3e molecule S homeolog): marker via orthology, IEA based on CD3E (Hsa)
- ace2.L (angiotensin converting enzyme 2 L homeolog): implicated via orthology, IEA based on ACE2 (Hsa)
- abo.3.L (ABO, alpha 1-3-N-acetylgalactosaminyltransferase and alpha 1-3-galactosyltransferase gene 3 L homeolog): implicated via orthology, IEA based on ABO (Hsa)
- serpina3.L (serpin peptidase inhibitor, clade A (alpha-1 antiproteinase, antitrypsin), member 3 L homeolog): marker via orthology, IEA based on SERPINA3 (Hsa)
- tnf.L (tumor necrosis factor L homeolog): marker via orthology, IEA based on TNF (Hsa)
- ifng.L (interferon gamma L homeolog): marker via orthology, IEA based on IFNG (Hsa) | implicated via orthology, IEA based on IFNG (Hsa)
- il18.L (interleukin 18 gene 1 L homeolog): marker via orthology, IEA based on IL18 (Hsa)

Identifier: DOID:2945
Synonyms: SARS; SARS (Severe Acute Respiratory Syndrome); SARS-CoV infection
Parent terms: is a Coronavirus infectious disease; is a syndrome; is a Respiratory Tract Infections
